# PD008773

Organism: Homo sapiens
Source: Probes & Drugs

Targets (4):
- OPCML (opioid binding protein/cell adhesion molecule like): biochemical pActivity 8.16
- OPRD1 (opioid receptor delta 1): agonist
- OPRK1 (opioid receptor kappa 1): agonist
- OPRM1 (opioid receptor mu 1): agonist
